microRNA set: GO0030955 potassium ion binding
Species: Mus musculus
Database: miEAA, miRWalk GO mature

microRNAs (8):
mmu-miR-10a-5p, mmu-miR-133a-3p, mmu-miR-205-5p, mmu-miR-140-5p, mmu-mir-10a, mmu-miR-1a-3p, mmu-miR-206-3p, mmu-miR-29b-3p
